# regulation of potassium ion import

Organism: Mus musculus
Source: Gene Ontology annotations
Aspect: biological process
Evidence codes: IMP mutant phenotype

Any process that modulates the frequency, rate or extent of potassium ion import.

Genes annotated directly (1):
- Dlg1 (discs large MAGUK scaffold protein 1): involved in, IMP PMID:25447080

Further genes annotated to more specific terms (10):
Wnk4, Atp1b3, Wnk3, Wnk2, Atp1b1, Wnk1, Stk39, Ank2, Rapgef3, Atp1b2

Identifier: GO:1903286
Synonyms: regulation of potassium import; regulation of potassium ion uptake
Parent terms: is a regulation of potassium ion transmembrane transport
Regulates: regulates potassium ion import across plasma membrane
Child terms with annotated genes: positive regulation of potassium ion import across plasma membrane (10)
